Pathway: Glycogen breakdown (glycogenolysis)
Species: Rattus norvegicus
Database: Reactome, Enrichment Map gene sets
Identifier: R-RNO-70221.1
Note: members projected from human orthologs

Genes (13):
Phkb Agl Phka2 Calm3 Pygl Phkg1 Pgm1 Phkg2 Akr1e2 Pygm Gaa Phka1 Gyg1
